Organism: Homo sapiens
Source: DGIdb

Targets (7):
- CHRM2 (cholinergic receptor muscarinic 2): inhibitor; GuideToPharmacology
- CHRM3 (cholinergic receptor muscarinic 3): inhibitor; GuideToPharmacology
- CHRNA2 (cholinergic receptor nicotinic alpha 2 subunit): TEND, TdgClinicalTrial
- CHRM1 (cholinergic receptor muscarinic 1): inhibitor; GuideToPharmacology, TEND, TTD, TdgClinicalTrial
- CHRM4 (cholinergic receptor muscarinic 4): inhibitor; GuideToPharmacology
- CHRM5 (cholinergic receptor muscarinic 5): inhibitor; GuideToPharmacology
- HRH1 (histamine receptor H1): DTC

Compound: BIPERIDEN
